Organism: Homo sapiens
Source: Harmonizome dataset WikiPathways Pathways 2014
Set type: pathway

Genes (8):
- CNP (2',3'-cyclic nucleotide 3' phosphodiesterase)
- GAP43 (growth associated protein 43)
- MAG (myelin associated glycoprotein)
- MBP (myelin basic protein)
- MIR206 (microRNA 206)
- MSN (moesin)
- PLP1 (proteolipid protein 1)
- TPPP (tubulin polymerization promoting protein)

Gene list: Glial Cell Differentiation(Homo sapiens)
Link: http://www.wikipathways.org/instance/WP2276_r63194
